abolished histone H3-S10 phosphorylation during vegetative growth
Schizosaccharomyces pombe, PomBase single-locus phenotype annotations

A cellular process phenotype observed in the vegetative growth phase of the life cycle in which phosphorylation of serine at position 10 of histone H3 not occur.

Identifier: FYPO:0005738
Synonyms: abolished histone H3 phosphorylation at S10 during vegetative growth; abolished histone H3S10 phosphorylation during vegetative growth; histone H3-S10 phosphorylation abolished during vegetative growth; histone H3-S10 phosphorylation absent during vegetative growth
Parent terms: is a abolished protein modification during vegetative growth; is a abnormal histone H2A phosphorylation during vegetative growth

Genes whose perturbation gives this phenotype (1):
- ark1 (aurora kinase): ark1delta (deletion, microscopy) PMID:11792803
